GO term: positive regulation of melanocyte differentiation
Species: Danio rerio
Database: Gene Ontology annotations
Description: Any process that activates or increases the frequency, rate or extent of melanocyte differentiation.
Identifier: GO:0045636
Synonyms: positive regulation of melanophore differentiation; up regulation of melanocyte differentiation; up-regulation of melanocyte differentiation; upregulation of melanocyte differentiation
Parent terms: is a regulation of melanocyte differentiation; is a positive regulation of pigment cell differentiation
Regulates: positively regulates melanocyte differentiation
Aspect: biological process
Evidence codes: IMP mutant phenotype

Genes annotated directly (1):
- h2az2a (H2A.Z variant histone 2a): acts upstream of or within, IMP PMID:32098766
